# ethanolamine kinase activity

Organism: Macaca mulatta
Source: Gene Ontology annotations
Aspect: molecular function
Evidence codes: IBA biological aspect of ancestor; IEA electronic annotation

Catalysis of the reaction: ATP + ethanolamine = ADP + 2 H+ + phosphoethanolamine.

Genes annotated directly (4):
- CHKB (choline kinase beta): enables, IBA; IEA
- CHKA (choline kinase alpha): enables, IEA; IBA
- ETNK1 (ethanolamine kinase 1): enables, IBA; IEA
- ETNK2 (ethanolamine kinase 2): enables, IEA; IBA

Identifier: GO:0004305
Parent terms: is a kinase activity; is a phosphotransferase activity, alcohol group as acceptor
